Relations of Homo sapiens GNB4 in MSigDB transcription factor motif sets, through Pathway Commons

GNB4 has its expression controlled by ATF1; ATF2; ATF3; CREB1; FOXO4; JUN; MEF2A; MEIS1; MYOG; PAX2; PAX4; RFX1; STAT1; STAT2; STAT5A; STAT6; ZEB1.